T helper 1(Th1) cell, Lymphoid tissue, Peripheral T-cell lymphoma
Homo sapiens, CellMarker 2.0

Cell Ontology: CL:0000545
Papers: Defining signatures of peripheral T-cell lymphoma with a targeted 20-marker gene expression profiling assay. Haematologica 2019 (PMID 31488561)
Tissue: Lymphoid tissue
Condition: Peripheral T-cell lymphoma

Marker genes (2):
- IFNG (interferon gamma): experiment (PMID 31488561)
- TBX21 (T-box transcription factor 21): experiment (PMID 31488561)
